# breast carcinoma

Organism: Homo sapiens
Source: Rat Genome Database disease ontology annotations
Evidence codes: HEP high-throughput expression pattern; IAGP association of genotype and phenotype; IDA direct assay; IEP expression pattern; IGI genetic interaction; IMP mutant phenotype; IPI physical interaction; ISO sequence orthology

A breast cancer that has material basis in abnormally proliferating cells derives from epithelial cells.

Genes annotated directly (174):
- ABCE1: IEP PMID:23556449
- ABCG2: IEP PMID:11948115
- ABL2: IAGP from ClinVar PMID:23707396
- ABRAXAS1: IAGP from ClinVar PMID:25503501
- ACD (ACD shelterin complex subunit and telomerase recruitment factor): IAGP from ClinVar PMID:28492532
- ADAM28: IEP PMID:29882245
- ADNP (activity dependent neuroprotector homeobox): IAGP from ClinVar PMID:24531329
- AFDN: disease progression, IEP PMID:16819513
- ALK: IAGP from ClinVar PMID:25741868
- AMACR: severity, IEP PMID:15941950
- APEX1: disease progression, IEP PMID:11748448
- APOB: IAGP from ClinVar PMID:26467025
- ASH1L (ASH1 like histone lysine methyltransferase): IAGP from ClinVar PMID:23033978
- ATM: IAGP from ClinVar; IAGP from ClinVar PMID:10330348; IAGP from ClinVar PMID:10397742; 11 more | disease progression, IEP PMID:10748873
- ATP7B: severity, IEP PMID:11802810
- ATR: IAGP from ClinVar PMID:25741868
- AXIN2: IAGP from ClinVar PMID:25741868
- BARD1 (BRCA1 associated RING domain 1): IAGP from ClinVar PMID:16199547; IAGP from ClinVar PMID:17550235; IAGP from ClinVar PMID:25741868
- BCL2L1: IEP PMID:16886624
- BCL2L10: treatment, IEP PMID:22207111
- BIN1: IAGP PMID:10652430
- BIRC3: ameliorates, HEP PMID:31964418
- BIRC5: exacerbates, HEP PMID:31964418
- BIRC7: disease progression, HEP PMID:31964418
- BMPR1A (bone morphogenetic protein receptor type 1A): IAGP from ClinVar PMID:11536076; IAGP from ClinVar PMID:25741868
- BRCA1: IAGP from ClinVar; IAGP from ClinVar PMID:11044645; IAGP from ClinVar PMID:11102986; 9 more | disease progression, IEP PMID:18400253
- BRCA2: IAGP from ClinVar; IAGP from ClinVar PMID:1044354; IAGP from ClinVar PMID:10449599; 16 more
- BRIP1: IAGP from ClinVar; IAGP from ClinVar PMID:16116423; IAGP from ClinVar PMID:16280053; 3 more
- CA9: disease progression, IEP PMID:17245699
- CACNA1H: IAGP from ClinVar PMID:25741868
- CACNA2D1: IAGP from ClinVar PMID:20817017
- CADM1: severity, IAGP PMID:17260099
- CASP3: disease progression, IEP PMID:12107344
- CAV1: IAGP PMID:11289096; IAGP from ClinVar PMID:25741868; IEP PMID:17915016
- CBX7: severity, IEP PMID:21779448
- CD46: IEP PMID:7532466 | disease progression, IEP PMID:15378282
- CD59: disease progression, IEP PMID:12898600
- CD82: IEP PMID:15958618
- CD9: disease progression, IEP PMID:16132579
- CDC25A: disease progression, IEP PMID:19555767
- CDC25B: disease progression, IEP PMID:15550849
- CDH1: IAGP from ClinVar; IAGP from ClinVar PMID:19139070; IAGP from ClinVar PMID:25741868
- CDH13: IDA PMID:11389090
- CDK4: IAGP PMID:9916925
- CHD7: IAGP from ClinVar PMID:15300250
- CHD8: IAGP from ClinVar PMID:22495309
- CHEK2 (checkpoint kinase 2): IAGP from ClinVar; IAGP from ClinVar PMID:10617473; IAGP from ClinVar PMID:12533788; 5 more
- COL1A2: IAGP from ClinVar PMID:25741868
- CREBBP: IAGP from ClinVar PMID:25741868
- CRP (C-reactive protein): severity, IEP PMID:14648971
- CTCF: IEP PMID:15354217
- CXCL12: susceptibility, IAGP PMID:15978329
- CYP1B1: IAGP from ClinVar PMID:10655546
- CYP24A1: IEP PMID:16180015
- DCN: IMP PMID:18688028
- DDR1: IGI PMID:21499918; ISO PMID:29483153
- DDX41: IAGP from ClinVar PMID:25741868
- DICER1: IAGP from ClinVar PMID:19556464
- DYNC1H1: IAGP from ClinVar PMID:21076407
- EGFR: IAGP PMID:18413808 | disease progression, IEP PMID:18522728
- ENO2: IEP PMID:16608642
- EP300: IEP PMID:12725419
- EPCAM: IAGP from ClinVar PMID:25741868
- ERCC4 (ERCC excision repair 4, endonuclease catalytic subunit): IAGP from ClinVar PMID:20221251
- ESR1 (estrogen receptor 1): disease progression, IDA PMID:15355923 | severity, IEP PMID:18234277
- FANCM: IAGP from ClinVar PMID:17289582; IAGP from ClinVar PMID:25741868; IAGP from ClinVar PMID:28492532
- FAS: IEP PMID:15792116
- FBXO11: ameliorates, IMP PMID:25203322
- FGF2: disease progression, IEP PMID:8532703
- FGFR3: IAGP from ClinVar PMID:28492532
- FGFR4: IAGP from ClinVar PMID:25741868
- FN1: IAGP from ClinVar PMID:28492532
- FOXA1: ameliorates, IPI PMID:27524420
- FZD1: IEP PMID:15492823
- FZD2: IEP PMID:15492823
- GANAB: IAGP from ClinVar PMID:25741868
- GIGYF1: IAGP from ClinVar PMID:25741868
- GNB1: IAGP from ClinVar PMID:25741868
- HBB: IAGP from ClinVar PMID:1353069
- HDAC1: IEP PMID:16172792
- HLA-DRB1: IAGP PMID:15382064
- IGF2R: IEP PMID:29940770
- KDM5C (lysine demethylase 5C): IAGP from ClinVar PMID:15586325
- KDM6B: IEP PMID:23152497
- KDR: severity, IEP PMID:12378509
- KLK6: IEP PMID:18992199
- KMT2C: IAGP from ClinVar PMID:22726846
- KMT2D: IEP PMID:20433758
- LZTS1: IDA PMID:18686028; IEP PMID:18686028
- MDC1: IEP PMID:17546051
- MET: IAGP from ClinVar PMID:21774103; IAGP from ClinVar PMID:24728327; IAGP from ClinVar PMID:25741868
- MITF: IAGP from ClinVar PMID:10578055
- MLH1: IAGP from ClinVar PMID:10573010; IAGP from ClinVar PMID:15475387; IAGP from ClinVar PMID:16083711; 3 more
- MLH3: IAGP from ClinVar PMID:25741868
- MMP14: disease progression, IEP PMID:9158005
- MRE11: IAGP PMID:19383352; IAGP from ClinVar PMID:23080121; IEP PMID:14511253
- MSH2: IAGP from ClinVar PMID:12660027; IAGP from ClinVar PMID:15849733; IAGP from ClinVar PMID:25741868; 1 more | disease progression, IEP PMID:10769643 | severity, IEP PMID:17394628
- MSH6: IAGP from ClinVar PMID:11470537; IAGP from ClinVar PMID:15483016; IAGP from ClinVar PMID:24033266; 3 more
- MT-ND1: IAGP from ClinVar PMID:25741868
- MTUS1: IEP PMID:19794912
- MUTYH: IAGP from ClinVar PMID:11818965; IAGP from ClinVar PMID:16557584
- MYBPC3 (myosin binding protein C3): IAGP from ClinVar PMID:16181148
- MYD88: ameliorates, ISO PMID:22088941 | treatment, ISO PMID:20823152
- MYH11: IAGP from ClinVar PMID:25741868
- NAIP: disease progression, HEP PMID:31964418
- NCOA1: severity, IEP PMID:17902051
- NCOA3: severity, IEP PMID:12725419
- NF1: IAGP from ClinVar PMID:10678181; IAGP from ClinVar PMID:16944272; IAGP from ClinVar PMID:25741868
- NME1: IEP PMID:9036878
- NQO2: disease progression, IAGP PMID:21351093
- NTHL1: IAGP from ClinVar PMID:25741868
- PALB2: IAGP from ClinVar; IAGP from ClinVar PMID:17200668; IAGP from ClinVar PMID:21285249; 4 more
- PARL: severity, IEP PMID:24185965
- PDGFRA: disease progression, IEP PMID:16741576
- PDGFRB: disease progression, IEP PMID:16741576
- PIK3CA: IAGP from ClinVar PMID:15016963
- PLA2G6: IAGP from ClinVar PMID:16783378
- PLCG1: IEP PMID:1683701
- PLK1: severity, IEP PMID:15785925
- PLK3 (polo like kinase 3): disease progression, IEP PMID:15785925
- PMS2: IAGP from ClinVar; IAGP from ClinVar PMID:16199547; IAGP from ClinVar PMID:25741868
- POLD1: IAGP from ClinVar PMID:25559809; IAGP from ClinVar PMID:25741868
- POLE: IAGP from ClinVar PMID:16199547; IAGP from ClinVar PMID:25741868
- POMT2: IAGP from ClinVar PMID:15894594
- POT1: IAGP from ClinVar PMID:25741868; IAGP from ClinVar PMID:28492532
- PRSS8: IEP PMID:11774283
- PSMB9: ISO PMID:21889127
- PTCH1: IAGP from ClinVar PMID:25741868
- PTCH2: IAGP from ClinVar PMID:25741868
- PTEN: IAGP from ClinVar PMID:16773562
- RAD50: IAGP from ClinVar PMID:19409520; IAGP from ClinVar PMID:25741868
- RAD51C (RAD51 paralog C): IAGP from ClinVar PMID:20400964; IAGP from ClinVar PMID:25741868
- RB1: IAGP from ClinVar PMID:25741868
- RHOA (ras homolog family member A): IMP PMID:17007568
- RINT1: IAGP from ClinVar PMID:25741868
- RRM2: IEP PMID:21556566
- RRM2B: IAGP from ClinVar PMID:18504129
- SCN5A: IAGP from ClinVar PMID:11535573
- SDHA: IAGP from ClinVar PMID:25741868
- SDHC: IAGP from ClinVar PMID:25741868
- SDHD: IAGP from ClinVar PMID:22517554
- SET: IAGP from ClinVar PMID:25741868
- SLX4: IAGP from ClinVar PMID:25741868
- SMAD2 (SMAD family member 2): disease progression, IEP PMID:11809701
- SMAD4: IAGP from ClinVar PMID:25741868
- SMARCA4: IAGP from ClinVar PMID:21163964
- SMARCE1: IAGP from ClinVar PMID:28492532
- SNW1: severity, IEP PMID:24150787
- SOX4: IEP PMID:29882245
- SPTBN2: IAGP from ClinVar PMID:28492532
- SRD5A1: IEP PMID:15212687
- SRD5A2: IEP PMID:15212687
- STAG1: IAGP from ClinVar PMID:25741868
- STAT1 (signal transducer and activator of transcription 1): disease progression, IDA PMID:12374673
- STK11 (serine/threonine kinase 11): IAGP from ClinVar PMID:25741868; IEP PMID:16785781
- TERC: disease progression, IEP PMID:12237877; IEP PMID:16841302
- TERT: IAGP from ClinVar PMID:15814878
- TFRC: IMP PMID:11497259
- TH: IAGP from ClinVar PMID:26467025
- THOC5: IAGP PMID:16959974
- THRB: IAGP PMID:2573734
- TIMP3: IDA PMID:18205041 | disease progression, IEP PMID:17032447
- TNXB: IAGP from ClinVar PMID:25741868
- TP53: IAGP from ClinVar PMID:10411893; IAGP from ClinVar PMID:11429705; IAGP from ClinVar PMID:11793474; 2 more
- TRPV4: IAGP from ClinVar PMID:20503319
- TSC2: IAGP from ClinVar PMID:25741868
- TWIST1: exacerbates, IDA PMID:27524420
- TYR: IAGP from ClinVar PMID:25577957
- VEGFC: IMP PMID:19382240
- WNT2: disease progression, IAGP PMID:7903963
- XIAP: exacerbates, HEP PMID:31964418
- XRCC2 (X-ray repair cross complementing 2): IAGP from ClinVar; IAGP from ClinVar PMID:28492532
- ZAP70: IAGP from ClinVar PMID:25741868
- ZFHX3: disease progression, IEP PMID:15671546

Genes annotated directly: IAGP from ClinVar (7):
- HSF4 (heat shock transcription factor 4)
- POU1F1 (POU class 1 homeobox 1)
- CD55 (CD55 molecule (Cromer blood group))
- GLMN (glomulin)
- MYO6 (myosin VI)
- PRC1 (protein regulator of cytokinesis 1)
- EFCAB5 (EF-hand calcium binding domain 5)

Shown not to apply (1):
- KDR : no association, IEP PMID:15753992

Further genes annotated to more specific terms (133):
- ABCB1 (ATP binding cassette subfamily B member 1)
- ACOD1 (aconitate decarboxylase 1)
- ADGRB1 (adhesion G protein-coupled receptor B1)
- AGER (advanced glycosylation end-product specific receptor)
- AGTR1 (angiotensin II receptor type 1)
- AGTR2 (angiotensin II receptor type 2)
- AKR1C3 (aldo-keto reductase family 1 member C3)
- AKT1 (AKT serine/threonine kinase 1)
- ANG (angiogenin)
- ANXA1 (annexin A1)
- ANXA2 (annexin A2)
- APC (APC regulator of Wnt signaling pathway)
- AR (androgen receptor)
- AREG (amphiregulin)
- ARPC2 (actin related protein 2/3 complex subunit 2)
- ATF4 (activating transcription factor 4)
- AURKA (aurora kinase A)
- BAG1 (BAG cochaperone 1)
- BCAR1 (BCAR1 scaffold protein, Cas family member)
- BCL2 (BCL2 apoptosis regulator)
- BNIP3 (BCL2 interacting protein 3)
- BRMS1 (BRMS1 transcriptional repressor and anoikis regulator)
- BSG (basigin (Ok blood group))
- CASP6 (caspase 6)
- CAT (catalase)
- CCL5 (C-C motif chemokine ligand 5)
- CCN6 (cellular communication network factor 6)
- CCND1 (cyclin D1)
- CCND2 (cyclin D2)
- CCND3 (cyclin D3)
- CCNE1 (cyclin E1)
- CCNG1 (cyclin G1)
- CD274 (CD274 molecule)
- CD40 (CD40 molecule)
- CD40LG (CD40 ligand)
- CD44 (CD44 molecule (IN blood group))
- CDKN1A (cyclin dependent kinase inhibitor 1A)
- CDKN2A (cyclin dependent kinase inhibitor 2A)
- CEACAM20 (CEA cell adhesion molecule 20)
- CLDN4 (claudin 4)
- CLU (clusterin)
- CRKL (CRK like proto-oncogene, adaptor protein)
- CSNK1E (casein kinase 1 epsilon)
- CTNNA1 (catenin alpha 1)
- CTNNB1 (catenin beta 1)
- DLG1 (discs large MAGUK scaffold protein 1)
- EBAG9 (estrogen receptor binding site associated antigen 9)
- ERBB2 (erb-b2 receptor tyrosine kinase 2)
- ERBB3 (erb-b2 receptor tyrosine kinase 3)
- ERBB4 (erb-b2 receptor tyrosine kinase 4)
- EZH2 (enhancer of zeste 2 polycomb repressive complex 2 subunit)
- FASLG (Fas ligand)
- FGD1 (FYVE, RhoGEF and PH domain containing 1)
- FGFR2 (fibroblast growth factor receptor 2)
- FHIT (fragile histidine triad diadenosine triphosphatase)
- FLT1 (fms related receptor tyrosine kinase 1)
- FOSL1 (FOS like 1, AP-1 transcription factor subunit)
- FOXC1 (forkhead box C1)
- GEN1 (GEN1 structure-specific endonuclease)
- H19 (H19 imprinted maternally expressed transcript)
- HIF1A (hypoxia inducible factor 1 subunit alpha)
- HOXB13 (homeobox B13)
- HOXB7 (homeobox B7)
- HSD17B1 (hydroxysteroid 17-beta dehydrogenase 1)
- IL13 (interleukin 13)
- IL18 (interleukin 18)
- INHA (inhibin subunit alpha)
- JUP (junction plakoglobin)
- KISS1 (KiSS-1 metastasis suppressor)
- KIT (KIT proto-oncogene, receptor tyrosine kinase)
- KLK10 (kallikrein related peptidase 10)
- KSR1 (kinase suppressor of ras 1)
- LDHB (lactate dehydrogenase B)
- LZTR1 (leucine zipper like post translational regulator 1)
- MAP2K4 (mitogen-activated protein kinase kinase 4)
- MC1R (melanocortin 1 receptor)
- MIER3 (MIER family member 3)
- MMP13 (matrix metallopeptidase 13)
- MMP2 (matrix metallopeptidase 2)
- MMP9 (matrix metallopeptidase 9)
- MUC1 (mucin 1, cell surface associated)
- MXI1 (MAX interactor 1, dimerization protein)
- MYH9 (myosin heavy chain 9)
- NBN (nibrin)
- NCOA4 (nuclear receptor coactivator 4)
- NEFL (neurofilament light chain)
- NFKB2 (nuclear factor kappa B subunit 2)
- NHERF1 (NHERF family PDZ scaffold protein 1)
- NOTCH4 (notch receptor 4)
- NTRK3 (neurotrophic receptor tyrosine kinase 3)
- PAK2 (p21 (RAC1) activated kinase 2)
- PAX7 (paired box 7)
- PCNA (proliferating cell nuclear antigen)
- PGR (progesterone receptor)
- PHB1 (prohibitin 1)
- PLK4 (polo like kinase 4)
- PPP1R12B (protein phosphatase 1 regulatory subunit 12B)
- PRKCA (protein kinase C alpha)
- PRKCI (protein kinase C iota)
- PTGER1 (prostaglandin E receptor 1)
- PTGES (prostaglandin E synthase)
- PTGS2 (prostaglandin-endoperoxide synthase 2)
- PTK2 (protein tyrosine kinase 2)
- RAD54L (RAD54 like)
- RELA (RELA proto-oncogene, NF-kB subunit)
- RICTOR (RPTOR independent companion of MTOR complex 2)
- RUNX3 (RUNX family transcription factor 3)
- SDHB (succinate dehydrogenase complex iron sulfur subunit B)
- SERPINB5 (serpin family B member 5)
- SLC2A1 (solute carrier family 2 member 1)
- SLCO1B3 (solute carrier organic anion transporter family member 1B3)
- SNTA1 (syntrophin alpha 1)
- SOCS1 (suppressor of cytokine signaling 1)
- SOCS2 (suppressor of cytokine signaling 2)
- SOCS3 (suppressor of cytokine signaling 3)
- SOD2 (superoxide dismutase 2)
- SRC (SRC proto-oncogene, non-receptor tyrosine kinase)
- ST14 (ST14 transmembrane serine protease matriptase)
- STAT5A (signal transducer and activator of transcription 5A)
- TFF1 (trefoil factor 1)
- TIMP2 (TIMP metallopeptidase inhibitor 2)
- TIMP4 (TIMP metallopeptidase inhibitor 4)
- TMBIM6 (transmembrane BAX inhibitor motif containing 6)
- TNF (tumor necrosis factor)
- TNFRSF10A (TNF receptor superfamily member 10a)
- TOP2A (DNA topoisomerase II alpha)
- TP53BP2 (tumor protein p53 binding protein 2)
- TP73 (tumor protein p73)
- TYMP (thymidine phosphorylase)
- UBR5 (ubiquitin protein ligase E3 component n-recognin 5)
- VEGFA (vascular endothelial growth factor A)
- WIF1 (Wnt inhibitory factor 1)
- XRCC1 (X-ray repair cross complementing 1)

Identifier: DOID:3459
Synonyms: breast carcinomas; carcinoma of breast; human mammary carcinoma; human mammary carcinomas; mammary carcinoma
Parent terms: is a breast cancer; is a carcinoma
Child terms with annotated genes: breast lobular carcinoma (15); breast ductal carcinoma (79); breast adenocarcinoma (14); breast metaplastic carcinoma (1); Ehrlich tumor carcinoma (3); bilateral breast cancer (12); female breast carcinoma (1); sporadic breast cancer (4); breast carcinoma in situ (58); Invasive Breast Carcinoma (2)
